Organism: Homo sapiens
Source: miEAA, NPInter precursor

microRNAs (2):
hsa-mir-6838 hsa-mir-107

microRNA set: LDOC1
